Benign neoplasm of eye
Homo sapiens, Enrichr library PheWeb 2019

Set type: genes mapped to variants associated with a trait
Resource: http://pheweb.sph.umich.edu/

Genes (22):
ASB10, C1D, CCNB3, CELF2, DYSF, FIP1L1, GALNT9, HS3ST1, KCNMA1, LAX1, LINC01549, MEGF6, MON1B, MYO1F, PLD5, PRDM16, PRR16, RSPO3, SEPTIN9, TENT4A, TMEM132B, ZNF608
